Relations of Homo sapiens SIGLECL1 in curated interaction databases, through Pathway Commons

SIGLECL1 interacts with AP1B1 (IntAct/BioGRID) [PMID 28514442]; APOD (IntAct/BioGRID) [PMID 32296183]; ARFGEF1 (IntAct/BioGRID) [PMID 28514442, 33961781]; ARFGEF2 (IntAct/BioGRID) [PMID 28514442, 33961781]; ARFGEF3 (IntAct/BioGRID) [PMID 28514442, 33961781]; ATP1A3 (BioGRID) [PMID 33961781]; BTAF1 (IntAct/BioGRID) [PMID 28514442, 33961781]; C3orf52 (IntAct/BioGRID) [PMID 28514442, 32296183, 33961781]; CAND2 (IntAct/BioGRID) [PMID 28514442, 33961781]; CD276 (IntAct/BioGRID) [PMID 28514442, 33961781]; CDK5RAP3 (IntAct/BioGRID) [PMID 28514442, 33961781]; CIP2A (IntAct/BioGRID) [PMID 28514442, 33961781]; CMTM6 (BioGRID) [PMID 33961781]; CNTN1 (IntAct/BioGRID) [PMID 28514442, 33961781]; COG4 (IntAct/BioGRID) [PMID 28514442, 33961781]; COG8 (IntAct/BioGRID) [PMID 28514442, 33961781]; CWC22 (IntAct/BioGRID) [PMID 28514442, 33961781]; DDX20 (IntAct/BioGRID) [PMID 28514442, 33961781]; DEPDC1 (IntAct/BioGRID) [PMID 28514442, 33961781]; DYM (IntAct/BioGRID) [PMID 28514442, 33961781]; EIF2B1 (IntAct/BioGRID) [PMID 28514442, 33961781]; EIF2B2 (IntAct/BioGRID) [PMID 28514442, 33961781]; EIF2B3 (IntAct/BioGRID) [PMID 28514442, 33961781]; EIF2B4 (IntAct/BioGRID) [PMID 28514442, 33961781]; EIF2B5 (IntAct/BioGRID) [PMID 28514442, 33961781].
SIGLECL1 interacts with EIF4G3 (IntAct/BioGRID) [PMID 28514442, 33961781]; ELAPOR2 (IntAct/BioGRID) [PMID 28514442, 33961781]; EMP3 (IntAct/BioGRID) [PMID 32296183]; ENPP5 (BioGRID) [PMID 33961781]; EPHA2 (IntAct/BioGRID) [PMID 28514442]; EVI5L (IntAct/BioGRID) [PMID 28514442, 33961781]; EXOC6 (IntAct/BioGRID) [PMID 28514442, 33961781]; EXOC7 (IntAct/BioGRID) [PMID 28514442, 33961781]; EXOC8 (IntAct/BioGRID) [PMID 28514442, 33961781]; FAM114A2 (IntAct/BioGRID) [PMID 28514442, 33961781]; FGFR2 (IntAct/BioGRID) [PMID 28514442, 33961781]; FIRRM (BioGRID) [PMID 33961781]; GCA (IntAct/BioGRID) [PMID 28514442, 33961781]; GEMIN2 (IntAct/BioGRID) [PMID 28514442, 33961781]; GEMIN4 (IntAct/BioGRID) [PMID 28514442, 33961781]; GEMIN6 (IntAct/BioGRID) [PMID 28514442]; GEMIN8 (IntAct/BioGRID) [PMID 28514442]; GPC3 (IntAct/BioGRID) [PMID 28514442, 33961781]; GPN3 (IntAct/BioGRID) [PMID 28514442]; GSDME (IntAct/BioGRID) [PMID 28514442, 33961781]; HEATR3 (IntAct/BioGRID) [PMID 28514442, 33961781]; HOOK2 (IntAct/BioGRID) [PMID 28514442, 33961781]; INIP (IntAct/BioGRID) [PMID 28514442, 33961781]; INTS3 (IntAct/BioGRID) [PMID 28514442, 33961781]; INTS4 (IntAct/BioGRID) [PMID 28514442, 33961781].
SIGLECL1 interacts with IPO11 (IntAct/BioGRID) [PMID 28514442, 33961781]; IPO13 (IntAct/BioGRID) [PMID 28514442, 33961781]; IPO4 (IntAct/BioGRID) [PMID 28514442, 33961781]; IPO7 (IntAct/BioGRID) [PMID 28514442, 33961781]; IPO8 (IntAct/BioGRID) [PMID 28514442, 33961781]; IPO9 (IntAct/BioGRID) [PMID 28514442, 33961781]; ITM2B (BioGRID) [PMID 33961781]; KIF14 (IntAct/BioGRID) [PMID 28514442, 33961781]; KNTC1 (IntAct/BioGRID) [PMID 28514442, 33961781]; LRFN1 (BioGRID) [PMID 33961781]; LTN1 (IntAct/BioGRID) [PMID 28514442, 33961781]; MAP3K4 (IntAct/BioGRID) [PMID 28514442, 33961781]; MBOAT7 (BioGRID) [PMID 33961781]; MIGA1 (IntAct/BioGRID) [PMID 28514442, 33961781]; MIGA2 (IntAct/BioGRID) [PMID 28514442, 33961781]; MON2 (IntAct/BioGRID) [PMID 28514442, 33961781]; MPZL1 (IntAct/BioGRID) [PMID 28514442, 33961781]; NEMP1 (BioGRID) [PMID 33961781]; NF1 (IntAct/BioGRID) [PMID 28514442, 33961781]; NOP9 (IntAct/BioGRID) [PMID 28514442, 33961781]; NPC1 (BioGRID) [PMID 33961781]; NRN1 (IntAct/BioGRID) [PMID 28514442, 33961781]; NUP107 (IntAct/BioGRID) [PMID 28514442, 33961781]; NUP160 (IntAct/BioGRID) [PMID 28514442, 33961781]; OCLN (IntAct/BioGRID) [PMID 28514442, 33961781].
SIGLECL1 interacts with PDS5A (IntAct/BioGRID) [PMID 28514442, 33961781]; PEX19 (IntAct/BioGRID) [PMID 28514442, 33961781]; PPP1R15B (IntAct/BioGRID) [PMID 28514442]; PROM1 (BioGRID) [PMID 33961781]; RADIL (IntAct/BioGRID) [PMID 28514442, 33961781]; RANBP6 (IntAct/BioGRID) [PMID 28514442, 33961781]; RBFOX3 (BioGRID) [PMID 33961781]; RINT1 (IntAct/BioGRID) [PMID 28514442, 33961781]; RNF213 (IntAct/BioGRID) [PMID 28514442, 33961781]; RYK (IntAct/BioGRID) [PMID 28514442, 33961781]; SAAL1 (IntAct/BioGRID) [PMID 28514442, 33961781]; SCNN1A (BioGRID) [PMID 33961781]; SDK2 (IntAct/BioGRID) [PMID 28514442, 33961781]; SETX (IntAct/BioGRID) [PMID 28514442, 33961781]; SLC29A1 (IntAct/BioGRID) [PMID 28514442, 33961781]; SLC39A10 (IntAct/BioGRID) [PMID 28514442, 33961781]; SNX14 (IntAct/BioGRID) [PMID 28514442, 33961781]; STAG1 (IntAct/BioGRID) [PMID 28514442, 33961781]; STAG2 (IntAct/BioGRID) [PMID 28514442, 33961781]; SYMPK (IntAct/BioGRID) [PMID 28514442, 33961781]; TBC1D22B (IntAct/BioGRID) [PMID 28514442, 33961781]; TBC1D9B (IntAct/BioGRID) [PMID 28514442]; THADA (IntAct/BioGRID) [PMID 28514442, 33961781]; TMEM67 (BioGRID) [PMID 33961781]; TNFSF9 (IntAct/BioGRID) [PMID 28514442, 33961781].
SIGLECL1 interacts with TNPO1 (IntAct/BioGRID) [PMID 28514442, 33961781]; TNPO2 (IntAct/BioGRID) [PMID 28514442, 33961781]; TNPO3 (IntAct/BioGRID) [PMID 28514442, 33961781]; TSC2 (IntAct/BioGRID) [PMID 28514442, 33961781]; TTC12 (IntAct/BioGRID) [PMID 28514442, 33961781]; TTI1 (IntAct/BioGRID) [PMID 28514442, 33961781]; TUBGCP3 (IntAct/BioGRID) [PMID 28514442, 33961781]; UBE4A (IntAct/BioGRID) [PMID 28514442, 33961781]; VPS8 (IntAct/BioGRID) [PMID 28514442, 33961781]; XPO4 (IntAct/BioGRID) [PMID 28514442, 33961781]; XPO6 (IntAct/BioGRID) [PMID 28514442, 33961781]; ZW10 (BioGRID) [PMID 33961781].